NCI-H82
Homo sapiens, Harmonizome dataset GDSC Cell Line Gene Expression Profiles

Set type: cell line
Association: gene-cell line associations by differential expression of gene across cell lines
Measurement: gene expression by microarray

High expression (307):
ARR3, SLC22A8, AGL, AIPL1, PDC, GIP, RBP3, MYH6, RPE65, RS1, ACOT11, TAF1B, PDE6H, CHN2, PDE6G, GNAT2, CRX, PLK1, NEDD4L, PARP1, CBLN1, NDRG3, IMPG2, NOC2L, XPO4,
NKRF, THRB, NPAS1, SERGEF, HK2, CACNB2, NRG2, SIX3, LMOD1, OLAH, ATP1B2, DRD2, MAK, SCAMP1, SALL1, CROCC, GNRHR, CYTH1, GPLD1, TULP1, CA4, PDE6A, GNGT1, CHERP, DLEU1,
ANKRD40, CDKAL1, PDE6C, EXOSC5, TPH1, KCNA4, WASF3, PELI2, XRCC4, RRP9, RBM28, NRL, CACNA1F, VARS1, FASTKD1, WDR33, LAS1L, AKAP8L, TNNC2, POLR1G, ARL4D, GNB3, RAB3GAP1, USH2A, ARRB2,
TMCC2, YWHAE, EYA2, PPEF1, ABCB7, RCBTB1, SLC1A7, MYBBP1A, PAGE1, CDK8, PLAAT1, RRP1B, GSG1, ACTR10, DNMT3L, TIMM50, PITPNA, GNB5, TMX4, GUCY2D, PTBP2, KPNA3, PDHA1, ECEL1, ELAC2,
AURKB, NEK2, PPP4R4, ELOVL2, PABPN1, NUDT15, NALF2, NLK, POLR3D, WBP11, JARID2, USP24, ARHGAP32, PFAS, ADORA3, GUCA1A, PELP1, LRP4, GATAD2A, BCKDHA, PKIA, EDA, GTPBP8, MYH7, PHKA1,
TTLL4, CHRNA1, CSPG5, CLN6, PEMT, NDFIP1, SLC12A6, METTL8, VAMP2, ITGB1BP2, PPP3R1, CBX5, SLC29A1, PAPOLG, FAM234B, FARS2, RTN1, URB2, NEUROG1, CRTC1, PRMT1, KIF4A, GADD45GIP1, SCML2, PALMD,
ASNSD1, LIN28A, SUZ12P1, POLD1, ACSL6, DHX30, CAD, DLG4, HOXC4, GPSM2, HBQ1, WRAP53, SCAPER, MTIF2, C1QBP, SSBP3, NUP133, GTF3C3, ATP1A3, MDC1, EIF3B, CDH22, ALG3, NR2F6, RHOT1,
GNGT2, TTC3, CDHR1, ABCA4, AAAS, UPF1, SSX2IP, EFS, PRKDC, IL17B, DAP3, MTFR1, DDI2, GAGE3, FXR2, RP2, LSM2, PEX5L, RCVRN, ABCA5, DYRK4, TRAP1, WDR43, PPP2R5A, STK39,
REEP4, CHAF1B, PLA2G12A, TPP2, FOXG1, LYPLA1, TSR2, PFDN4, APOBEC2, NCAPH, RBBP5, RRP15, DHPS, RPP21, PLA2G4A, COQ8A, RFPL1, E2F6, TUBD1, B4GALT2, RAD52, NEUROD1, SLC17A7, FAM13A, PUS1,
MAP2, GAGE7, CYP27B1, SLC1A2, BLMH, COX10, SLC4A1, BTBD3, E2F3, ENPP2, LYRM4, ADAMTS8, SPAG7, NEFM, HSPBP1, USP13, MED14, TSPAN9, DUSP9, AK2, SEC63, RXRG, SNRPC, TARS2, DPYSL3,
HIPK2, NHLH1, UNC119, RSL1D1, CLUH, SCAP, RANGRF, RBFOX1, GNAL, POLR2D, MATK, PPAT, CEP170B, DHX34, WDTC1, SYP, SEMA6D, ST8SIA1, HPCA, GNL2, MRPS31, FARSA, PSD3, EYA1, MDN1,
GAP43, BIN1, CAMKV, SLC25A13, UCK2, EFNB3, NUP93, USP3, BCS1L, ASTN2, AKAP6, LRCH1, MRM3, ENO3, PUS7, PCDH8, GNL3L, LARS1, PRSS21, SNHG3, ZNF280A, SLC23A2, NOC3L, HACD1, DKC1,
PRPF8, SEPTIN4, YRDC, AARSD1, PLEKHB1, UBE4B, MAB21L1

Low expression (281):
SCAND2P HTR2B TMEM131 PDE7B MR1 P2RX4 OAS3 TOR1A AGPAT2 BGN TAPBP TRIP11 SIAH2 MED31 BST1 EDDM3B ASMT TF TOR1B HTATIP2 FUT9 PCTP FADD CDX2 GAB1
MLANA CFL1 RBKS PDE5A CYFIP1 IFIH1 FTH1P5 MAN1A1 GSDMD FAM149B1 YAP1 PSME1 LITAF MAP3K11 IL6R ISG15 GPR176 USP46 ERAP1 RASSF3 ZNF613 GP2 FTH1 PRRG4 TRIOBP
PDGFA POPDC2 SLC24A3 DRD3 IL4 TAP2 DPP8 CA3 ADGRF5 SLC5A4 GPR143 RXRA LY6D KRT37 S100A9 EPOR NOTCH1 MBP ZNF225 STAT2 CRYBA4 PRKCA RAB22A PRRX1 ATMIN
KLF2 IQGAP1 WDR73 H2BC7 HMG20B PCDHB3 CRYBB3 HLA-DOB GAN BIRC2 TK2 TNFRSF10D P2RX1 IL15RA MYL6 CALML5 MON2 DOT1L ERN1 PLCG2 IFIT2 ACRV1 ABCD2 YWHAB IFNA1
PNPLA4 TMPRSS11D ATP6V0E1 OXNAD1 SLC1A1 UBB SLC15A3 CGA MYL2 IGF2 STX4 RPL3L FOS AMELX GREM1 MYD88 ZRSR2P1 PSMB8 CSNK1A1 LGALS3BP ST7 DUSP6 SH3GLB2 CETP SLC3A1
UCP3 EMX2 TRIM22 FGF4 ITGA3 ORM1 DMP1 SLC12A8 NECAP2 UTRN PCDHGB6 TFAP2C MS4A3 RBMY2FP LOC440895 BMP2 ZNF154 GALNT7 ARID5B CEP41 UFD1 IRF9 IRF2 P2RX7 ST3GAL6
ETV2 TLR6 GPX4 ENTPD3 ATP11A SLITRK3 APOF TUT7 LY86 B2M NCF2 ELL2 H2BC12 LAMC2 ASCL2 CSN1S1 POSTN LOC400655 ALLC PALLD EIF1AY RAB21 MBL2 CCPG1 GPR65
ARL14 EIF5 CYB561D2 ZDHHC24 ZNF623 CEACAM8 LIF SIRPA MAFK CYP11B1 HFE DEFB126 KITLG PDE4DIP SERPINA6 ZNF440 ADM2 RALB SIGLEC9 JOSD1 MTX2 AFM LCT MBTPS2 BMAL1
TRIM29 NFATC1 HERC6 CAPN11 TRAF1 SOS2 TBXT DCTN4 CNTF MICALL2 TMEM134 ELF5 B3GNT3 FKBP15 CCL7 GADD45B RIBC2 ARPC2 EIF1 SERPINE1 RAB11B SP100 DGKI FAM111A PSME2
LGI1 GDPD2 EGFL7 MAN2B2 NPY5R SLC67A1 ATXN1 SAP30L ERAP2 FBP2 FGF5 SLC12A7 PPP1R1A BMPR1B TEX13B AMPD1 CDK19 ZNF484 MAP1LC3B NCR1 SPICE1 PANX1 PCDHB11 MLH3 EREG
SAMD4A CDK5RAP2 TLL1 OLFML1 GLP2R SLCO3A1 UGT2B4 NR1I3 MGAT4B SCN9A CEP112 PLXNB3 OVOL1 LGALS8 FOXL1 BIK NR1I2 FLT1 JAK1 EPN3 ID2B L1TD1 TCN1 LRFN3 MTHFS
CHIT1 WASHC4 P2RY6 COPS5 SLC22A13 ALPI
